# forebrain development

Organism: Gallus gallus
Source: Gene Ontology annotations
Aspect: biological process
Evidence codes: IBA biological aspect of ancestor; IDA direct assay; IEA electronic annotation; ISS sequence or structural similarity

The process whose specific outcome is the progression of the forebrain over time, from its formation to the mature structure. The forebrain is the anterior of the three primary divisions of the developing chordate brain or the corresponding part of the adult brain (in vertebrates, includes especially the cerebral hemispheres, the thalamus, and the hypothalamus and especially in higher vertebrates is the main control center for sensory and associative information processing, visceral functions, and voluntary motor functions).

Genes annotated directly (2):
- FYN (FYN proto-oncogene, Src family tyrosine kinase): involved in, ISS
- DRAXIN (dorsal inhibitory axon guidance protein): involved in, IDA PMID:19150847; IBA; IEA

Genes annotated directly: involved in, IEA (8):
- RAC1 (ras-related C3 botulinum toxin substrate 1 (rho family, small GTP binding protein Rac1))
- ZIC3 (Zic family member 3)
- HESX1 (HESX homeobox 1)
- NOG (noggin)
- A0A8V0YYM3
- P79775
- ZIC1 (Zic family member 1)
- KDM2B (lysine demethylase 2B)

Genes annotated directly: involved in, IBA (4):
A0A8V0ZEX7 NEUROG2 A0A8V0XXN4 PAX6

Further genes annotated to more specific terms (79):
- ADGRG1 (adhesion G protein-coupled receptor G1)
- AGTPBP1 (ATP/GTP binding protein 1)
- AKIRIN2 (akirin 2)
- AKNA (AT-hook transcription factor)
- AQP1 (aquaporin 1)
- ARL13B (ADP ribosylation factor like GTPase 13B)
- ASCL1 (achaete-scute family bHLH transcription factor 1)
- BLOC1S2 (biogenesis of lysosomal organelles complex 1 subunit 2)
- BLOC1S6 (biogenesis of lysosomal organelles complex 1 subunit 6)
- BTBD3 (BTB domain containing 3)
- C21orf91 (C21orf91 homolog)
- CCDC85C (coiled-coil domain containing 85C)
- CHD5 (chromodomain helicase DNA binding protein 5)
- CNTNAP2 (contactin associated protein 2)
- CSF1R (colony stimulating factor 1 receptor)
- CTNNB1 (catenin beta 1)
- DAB2IP (DAB2 interacting protein)
- DCT (dopachrome tautomerase)
- DISC1 (disrupted in schizophrenia 1)
- DIXDC1 (DIX domain containing 1)
- EFHC1 (EF-hand domain containing 1)
- EOMES (eomesodermin)
- EPHA5 (EPH receptor A5)
- ERBB4 (erb-b2 receptor tyrosine kinase 4)
- EURL
- FAT4 (FAT atypical cadherin 4)
- FEZF1 (FEZ family zinc finger 1)
- FEZF2 (FEZ family zinc finger 2)
- FGF13 (fibroblast growth factor 13)
- FOXB1 (forkhead box B1)
- FOXP2 (forkhead box P2)
- HOOK3 (hook microtubule tethering protein 3)
- HTR6 (5-hydroxytryptamine receptor 6)
- INHBA (inhibin beta A subunit)
- KIF14 (kinesin family member 14)
- LAMB1 (laminin subunit beta 1)
- LHX1 (LIM homeobox 1)
- LHX6 (LIM homeobox 6)
- LHX8 (LIM homeobox 8)
- LOC107056377 (GS homeobox 2-like)
- LRRK2 (leucine rich repeat kinase 2)
- METTL14 (methyltransferase like 14)
- MPP5 (membrane palmitoylated protein 5)
- NARS (asparaginyl-tRNA synthetase)
- NCAPG2 (non-SMC condensin II complex subunit G2)
- NFIB (nuclear factor I B)
- NPY (neuropeptide Y)
- NR3C1 (nuclear receptor subfamily 3 group C member 1)
- NRP2 (neuropilin 2)
- NTRK2 (neurotrophic receptor tyrosine kinase 2)
- OPHN1 (oligophrenin 1)
- PAFAH1B1 (platelet activating factor acetylhydrolase 1b regulatory subunit 1)
- PCM1 (pericentriolar material 1)
- PHACTR1 (phosphatase and actin regulator 1)
- PLCB1 (phospholipase C beta 1)
- PLXNA4 (plexin A4)
- PRDM13 (PR/SET domain 13)
- RAPGEF2 (Rap guanine nucleotide exchange factor 2)
- RELN (reelin)
- ROBO1 (roundabout guidance receptor 1)
- SALL1 (spalt like transcription factor 1)
- SALL3 (spalt like transcription factor 3)
- SALL4 (spalt like transcription factor 4)
- SCT (secretin)
- SEMA3E (semaphorin 3E)
- SIN3A (SIN3 transcription regulator family member A)
- SIX3 (SIX homeobox 3)
- SLIT2 (slit guidance ligand 2)
- SMC4 (structural maintenance of chromosomes 4)
- SMO (smoothened, frizzled class receptor)
- SOX3 (SRY-box 3)
- SRGAP2 (SLIT-ROBO Rho GTPase activating protein 2)
- SUN1 (Sad1 and UNC84 domain containing 1)
- SUN2 (Sad1 and UNC84 domain containing 2)
- TBR1 (T-box, brain, 1)
- TOX (thymocyte selection associated high mobility group box)
- UQCRQ (ubiquinol-cytochrome c reductase complex III subunit VII)
- WNT7B (Wnt family member 7B)
- ZMIZ1 (zinc finger MIZ-type containing 1)

Identifier: GO:0030900
Synonyms: prosencephalon development
Parent terms: is a animal gross anatomical part developmental process; part of brain development
Child terms with annotated genes: diencephalon development (15); telencephalon development (59); limbic system development (11); cell proliferation in forebrain (9); forebrain regionalization (3); forebrain generation of neurons (21); forebrain cell migration (18); forebrain morphogenesis (1)
